Transcription factor: ZNF493 (zinc finger protein 493)
Species: Homo sapiens
Database: ChEA3 tissue library, cervix
Content: genes co-expressed with the factor in samples of this tissue

Co-expressed genes (300):
ZNF283, INPP5B, CEP43, HSD17B2, ZNF891, ZNF557, PGM5P2, HYCC2, SLC25A16, GALR1, ZNF714, ZNF37BP, ADCY2, RYR3, FAM47E, FSD2, ZNF774, CTD-2311M21.2, SLITRK5, ZNF780B, MED28, INO80C, ZNF529, AGO3, N4BP2L2,
AC156455.2, ZNF791, PIK3C3, SCAND2P, ZBTB25, EPC1, MTRFR, GPATCH2L, RP11-252A24.2, SLC6A20, DNASE1, NAIP, ARHGAP26, ATAD2B, FAM227A, RAD52, PIAS2, A1BG, CDKL5, USP49, PHC3, MAPKAPK5, ZNF382, YIPF4, MDM2,
SLC60A2, SLC35A3, EML6, RSRP1, TOGARAM2, ANKRD36B, CROCCP3, LRIG2, HYKK, RP11-307A17.2, SLC16A4, GTF2IP7, TEX9, LRRC37B, ZNF765, CCDC144BP, ALG11, ANGPT2, CCDC171, DISP2, SUZ12P1, EYS, CFLAR, PIGL, CFAP69,
KIF6, CYP3A5, GARNL3, MCF2L2, ZNF788P, ZNF234, HLA-DQA1, ZNF850, MYLK3, DDHD1, PKD1L2, CCDC66, DMAC2L, HELB, GK5, NOTCH2NLA, RP3-449O17.1, DMXL2, TIMM23B, NCBP3, ZNF431, LIN28A, ZNF675, WTIP, SCLY,
RC3H1, KIR3DX1, DAPK2, RPAIN, SIRT5, METTL21A, NABP1, GAN, NICN1, ZNF519, ZNF26, ZNF506, MYO9A, RPS6KA5, SPATA17, RASGRP1, ZFP14, EFHC1, LCOR, POU5F2, FRRS1L, CATIP, ATCAY, ANKRD36BP2, PFN1P2,
DENND4A, SAG, PCSK7, GTF2IP20, ACVR2B, CA5B, ZNF814, MDM4, RP11-644F5.10, TNRC6B, BMS1P1, CLK4, VTI1A, RUFY2, RP11-551L14.4, NMNAT1, F2RL3, SPATA6L, SLC35E3, GPR82, ZNF490, EFCAB6, TRAPPC2, GLB1L3, SENP5,
CYB5R4, EFCAB3, PRDM5, TSPAN10, B4GALNT2, SETD4, ACOT11, LRRC37A2, GTF2H2, EDRF1, C3orf62, CORIN, RP11-226E21.4, ZNF562, C12orf76, CFAP92, INTS6, LINC01347, CYP46A1, MPV17L, FAM228B, PCBD2, PSMG4, TSPAN31, NT5DC3,
KLRD1, ZNF445, GUSBP2, LRRC37A3, ARL17B, DNAJC24, CSPG4P12, SHPRH, FBXL20, BAZ2B, RP11-453N18.1, ZNF19, TTYH1, ANKRD36, PIGB, RP11-124L9.2, ZNF37A, STARD9, PAPLN, RDH16, PLCE1, RP11-33B1.1, ZNF780A, ANKRD36C, ZNF385C,
ITK, RGPD5, ELMOD3, SANBR, AP000347.2, USP3, LRP2BP, BDH1, INTU, DRAXIN, ELAPOR1, PRR14L, MAB21L3, EP400P1, RBM5, NOL9, EXOSC6, BBIP1, TTF2, PLXDC1, BCLAF3, MTHFD2L, SLC14A2, FGF13, MRPS17P1,
DET1, RNFT2, SERPINA10, APOL4, IYD, HINFP, REL, TMEM68, ADAMTSL3, SKINT1L, ATP6AP1L, ATM, INO80D, ARID2, ARIH1, FGD4, CICP27, SCAI, KCNB1, EFCAB11, TIAM2, OPHN1, ZNF568, CNOT2, WHAMMP3,
ZC3H10, CRBN, IGFL4, BDP1, LINS1, CHD1, ZNF280D, VMAC, EXPH5, NBPF19, ZNF587B, POLR1HASP, ZNF383, ST3GAL2, TVP23C, LRRC74B, SRSF5, DRC8, NFAT5, CTC-479C5.12, TRMT9B, KMT2C, RRN3P1, CCT6A3P, NTRK3,
ZNF555, CCDC122, UFD1, ZNF566, BRAF, MRNIP, RSKR, RP11-169L17.3, RP11-111M22.2, RPGRIP1L, TTC7B, GGNBP2, ACSM2B, ERCC6L2, DUSP28, AP4S1, ATP6V0A2, TTN, PAN3, ZNF674, CRYZL1, REV3L, CCDC30, LUC7L, RP11-484L7.2
